Disease: spinal cord disease
Species: Homo sapiens
Database: Rat Genome Database disease ontology annotations
Description: Pathologic conditions which feature SPINAL CORD damage or dysfunction, including disorders involving the meninges and perimeningeal spaces surrounding the spinal cord. Traumatic injuries, vascular diseases, infections, and inflammatory/autoimmune processes may affect the spinal cord.
Identifier: DOID:319
Synonyms: Myelopathies; Myelopathy; spinal cord diseases; Spinal Cord Disorder; spinal cord disorders
Parent terms: is a central nervous system disease
Child terms with annotated genes: myelomeningocele (11); tethered spinal cord syndrome (1); spinal muscular atrophy (84); Stiff-Person syndrome (9); myelitis (32); syringomyelia (14); amyotrophic lateral sclerosis (247); Spinal Cord Injuries (293); Spinal Cord Vascular Diseases (16); Spinal Cord Neoplasms (30); Subacute Combined Degeneration (2); primary cerebellar degeneration (347)
Further genes annotated only to more specific terms: 929
Evidence codes: EXP inferred from experiment; IAGP association of genotype and phenotype; IEP expression pattern; ISO sequence orthology

Genes annotated directly (7):
- RP1 (RP1 axonemal microtubule associated): IAGP from ClinVar PMID:11527933
- MTHFR (methylenetetrahydrofolate reductase): EXP from CTD PMID:16361298
- APP (amyloid beta precursor protein): EXP from CTD PMID:11800653
- SOD1 (superoxide dismutase 1): ISO from OMIA PMID:12592926
- IL6 (interleukin 6): IEP PMID:30327453
- ADA (adenosine deaminase): EXP from CTD PMID:16325979
- KCNC3 (potassium voltage-gated channel subfamily C member 3): IAGP from ClinVar PMID:28492532
